# M14.15 Protein modification

Organism: Homo sapiens
Source: BloodGen3 blood transcription modules
Method: co-expression across 16 blood transcriptome conditions

Genes (25):
AP5M1 ARRB1 AUP1 BRD7 DHPS DPP9 DYNC1H1 FBXO28 FBXO46 KATNA1 KLF11 LINC00921 NUP133 PFKP PPFIBP2 PTPN22 PTPRA SEC24B SLC25A46 TATDN3 TM9SF3 TTC31 UBAP2L VAMP2 ZNF271P

Module aggregate: A6
